Organism: Xenopus tropicalis
Source: Alliance of Genome Resources disease annotations
Evidence codes: IEA electronic annotation

Associated genes (1):
- antxr1 (ANTXR cell adhesion molecule 1): implicated via orthology, IEA based on ANTXR1 (Hsa)

Disease: GAPO syndrome
A syndrome characterized by growth retardation, alopecia, pseudoanodontia and ocular manifestations that has material basis in homozygous or compound heterozygous mutation in the ANTXR1 gene on chromosome 2p13.3.
Identifier: DOID:0112249
Synonyms: GAPOS; growth delay-alopecia-pseudoanodontia-optic atrophy syndrome; Growth Retardation, Alopecia, Pseudoanodontia and Optic Atrophy; Odontotrichomelic Syndrome; tetramelic deficiencies, ectodermal dysplasia, deformed ears, and other abnormalities
Parent terms: is a autosomal recessive disease; is a anodontia; is a syndrome; is a Hereditary Optic Atrophies; is a Growth Disorders; is a alopecia
